# decreased liver regeneration

Organism: Mus musculus (genes given as human orthologs)
Source: Harmonizome dataset MPO Gene-Phenotype Associations
Set type: phenotype
Association: gene-phenotype associations from phenotyping studies of knockout mice
Measurement: association by various assays depending on phenotype

less than the normal ability of liver to regenerate healthy tissue following partial hepatectomy (Mammalian Phenotype Ontology, MP_0005517)

Genes (17):
C3 C3AR1 CAV1 CCNDBP1 CEBPB CREM EGR1 FAH HIF1A IGFBP1 IL6 MGAT3 NFE2L2 NME1 PCSK9 REG1B TIMP3

Link: http://www.informatics.jax.org/searches/Phat.cgi?id=MP:0005517
